Organism: Mus musculus
Source: miEAA, GO Annotations indirect mature

microRNAs (28):
mmu-miR-124-3p, mmu-miR-125b-2-3p, mmu-miR-148a-3p, mmu-miR-148b-3p, mmu-miR-149-5p, mmu-miR-152-3p, mmu-miR-1960, mmu-miR-1b-5p, mmu-miR-201-5p, mmu-miR-24-3p, mmu-miR-297b-3p, mmu-miR-340-5p, mmu-miR-466a-3p, mmu-miR-466b-3p, mmu-miR-466c-3p, mmu-miR-466d-3p, mmu-miR-466d-5p, mmu-miR-466e-3p, mmu-miR-466i-5p, mmu-miR-466k, mmu-miR-466l-3p, mmu-miR-466l-5p, mmu-miR-466m-3p, mmu-miR-466n-3p, mmu-miR-466o-3p,
mmu-miR-466p-3p, mmu-miR-467g, mmu-miR-669m-3p

microRNA set: male pronucleus (GO:0001940)
